embryonic proventriculus intermediate layer
Drosophila melanogaster, Alliance of Genome Resources curated wild-type expression

Intermediate layer of the proventriculus of the embryo. It corresponds to the invaginated foregut with alveolar cells. It contains imaginal cells at the level of the intermediate layer at the anterior end of the proventriculus.

Identifier: FBbt:00005609
Parent terms: is a portion of tissue; is a anterior ectoderm derivative; part of embryonic proventriculus

Genes expressed here (27):
- al (aristaless): (embryonic stage 15, RNA in situ); (embryonic stage 14, RNA in situ); 2 more
- bond (james bond): (embryonic stage 14, RNA in situ); (embryonic stage 13, RNA in situ); 2 more
- CG13698 (uncharacterized protein): (embryonic stage 14, RNA in situ); (embryonic stage 16, RNA in situ); 2 more
- CG17786 (uncharacterized protein): (embryonic stage 16, RNA in situ); (embryonic stage 14, RNA in situ); 2 more
- CG32473 (uncharacterized protein): (embryonic stage 13, RNA in situ); (embryonic stage 14, RNA in situ); 2 more
- CG43333 (uncharacterized protein): (embryonic stage 16, RNA in situ); (embryonic stage 15, RNA in situ); 2 more
- CG4629 (uncharacterized protein): (embryonic stage 16, RNA in situ); (embryonic stage 13, RNA in situ); 2 more
- CG5382 (uncharacterized protein): (embryonic stage 15, RNA in situ); (embryonic stage 14, RNA in situ); 2 more
- cysu (Curly Su): (embryonic stage 13, RNA in situ); (embryonic stage 14, RNA in situ); 2 more
- eca (eclair): (embryonic stage 15, RNA in situ); (embryonic stage 16, RNA in situ); 2 more
- fj (four-jointed): (embryonic stage 13, RNA in situ); (embryonic stage 16, RNA in situ); 2 more
- fng (fringe): (embryonic stage 16, RNA in situ); (embryonic stage 15, RNA in situ); 2 more
- Gmppb (GDP-mannose pyrophosphorylase B): (embryonic stage 16, RNA in situ); (embryonic stage 14, RNA in situ); 2 more
- Gnpnat (Glucosamine-phosphate N-acetyltransferase): (embryonic stage 16, RNA in situ); (embryonic stage 15, RNA in situ); 2 more
- GstD1 (Glutathione S transferase D1): (embryonic stage 15, RNA in situ); (embryonic stage 13, RNA in situ); 2 more
- Idh (Isocitrate dehydrogenase): (embryonic stage 16, RNA in situ); (embryonic stage 14, RNA in situ); 2 more
- Lime (Linking immunity and metabolism): (embryonic stage 14, RNA in situ); (embryonic stage 15, RNA in situ); 2 more
- meigo (medial glomeruli): (embryonic stage 16, RNA in situ); (embryonic stage 14, RNA in situ); 2 more
- myd (mayday): (embryonic stage 14, RNA in situ); (embryonic stage 16, RNA in situ); 2 more
- Oatp33Eb (Organic anion transporting polypeptide 33Eb): (embryonic stage 15, RNA in situ); (embryonic stage 13, RNA in situ); 2 more
- Osi14 (Osiris 14): (embryonic stage 14, RNA in situ); (embryonic stage 15, RNA in situ); 2 more
- Pgant5 (Polypeptide N-Acetylgalactosaminyltransferase 5): (embryonic stage 16, RNA in situ); (embryonic stage 13, RNA in situ); 2 more
- Prx4 (Peroxiredoxin 4): (embryonic stage 14, RNA in situ); (embryonic stage 13, RNA in situ); 2 more
- shg (shotgun): (embryonic stage 15, RNA in situ); (embryonic stage 13, RNA in situ); 2 more
- SREBP (Sterol regulatory element binding protein): (embryonic stage 16, RNA in situ); (embryonic stage 13, RNA in situ); 2 more
- trol (terribly reduced optic lobes): (embryonic stage 14, RNA in situ); (embryonic stage 15, RNA in situ); 2 more
- wol (wollknaeuel): (embryonic stage 14, RNA in situ); (embryonic stage 13, RNA in situ); 2 more
